# fallopian tube disease

Organism: Drosophila melanogaster
Source: Alliance of Genome Resources disease annotations
Evidence codes: IEA electronic annotation

A female reproductive system disease that is located in the fallopian tube.

Associated genes (1):
- dap (dacapo): marker via orthology, IEA based on CDKN1B (Hsa)

Identifier: DOID:1962
Synonyms: fallopian tube diseases; tubal obstruction; tubal obstructions
Parent terms: is a female reproductive system disease; is a Adnexal Diseases
